microRNA set: mevalonate kinase activity (GO:0004496)
Species: Homo sapiens
Database: miEAA, GO Annotations indirect mature

microRNAs (33):
hsa-miR-4659a-5p, hsa-miR-1267, hsa-miR-8063, hsa-miR-4757-5p, hsa-miR-6762-5p, hsa-miR-128-2-5p, hsa-miR-2355-5p, hsa-miR-6744-3p, hsa-miR-3925-3p, hsa-miR-642a-3p, hsa-miR-4659b-5p, hsa-miR-642b-3p, hsa-miR-766-3p, hsa-miR-4519, hsa-miR-514b-3p, hsa-miR-514a-3p, hsa-miR-627-3p, hsa-miR-4676-3p, hsa-miR-4731-5p, hsa-miR-5590-5p, hsa-miR-4505, hsa-miR-6845-5p, hsa-miR-124-3p, hsa-miR-4776-3p, hsa-miR-128-1-5p,
hsa-miR-3692-3p, hsa-miR-1227-5p, hsa-miR-338-3p, hsa-miR-5787, hsa-miR-3938, hsa-miR-4530, hsa-miR-452-5p, hsa-miR-892c-3p
